Myotis nigricans: curated Gene Ontology annotations
Source: UniProt-GOA
Evidence codes: ISS sequence or structural similarity

mitochondrial inner membrane (cellular component, GO:0005743)
- MT-CYB (Cytochrome b): located in, ISS
